GO term: guanyl ribonucleotide binding
Species: Sus scrofa
Database: Gene Ontology annotations
Description: Binding to a guanyl ribonucleotide, any compound consisting of guanosine esterified with (ortho)phosphate or an oligophosphate at any hydroxyl group on the ribose moiety.
Identifier: GO:0032561
Parent terms: is a guanyl nucleotide binding; is a purine ribonucleotide binding
Child terms with annotated genes: GTP binding (326); GMP binding (1); GDP binding (34); cGMP binding (10); cyclic-di-GMP binding (1); 2',3'-cyclic GMP-AMP binding (1)
Aspect: molecular function
Further genes annotated only to more specific terms: 340
Evidence codes: IEA electronic annotation

Genes annotated directly (1):
- RRAGB (Ras related GTP binding B): enables, IEA
